# Lee et al.Cell.D, Lung

Organism: Mus musculus
Source: CellMarker 2.0
Tissue: Lung
Condition: normal

Marker genes (3):
- Trib1 (tribbles pseudokinase 1): single-cell sequencing (PMID 28886383)
- Sbno2 (strawberry notch 2): single-cell sequencing (PMID 28886383)
- Lgr5 (leucine rich repeat containing G protein coupled receptor 5): single-cell sequencing (PMID 28886383)

Cell Ontology: CL:0008019
Papers: Anatomically and Functionally Distinct Lung Mesenchymal Populations Marked by Lgr5 and Lgr6. Cell 2017 (PMID 28886383)
